GO term: glycogen catabolic process
Species: Escherichia coli K-12
Database: Gene Ontology annotations
Description: The chemical reactions and pathways resulting in the breakdown of glycogen, a polydisperse, highly branched glucan composed of chains of D-glucose residues.
Identifier: GO:0005980
Synonyms: glycogen breakdown; glycogen catabolism; glycogen degradation; glycogenolysis
Parent terms: is a glycogen metabolic process; is a glucan catabolic process
Aspect: biological process
Evidence codes: IBA biological aspect of ancestor; IDA direct assay; IEA electronic annotation; IMP mutant phenotype

Genes annotated directly (4):
- glgP (glycogen phosphorylase): acts upstream of or within, IMP PMID:17543954 | involved in, IBA; IEA
- glgX (limit dextrin alpha-1,6-glucohydrolase): acts upstream of or within, IMP PMID:15687211 | involved in, IEA; IBA
- malP (maltodextrin phosphorylase): acts upstream of or within, IDA PMID:4865311 | involved in, IBA; IEA
- malQ (4-alpha-glucanotransferase): acts upstream of or within, IMP PMID:30691252
